PeBoW complex
Xenopus laevis, Gene Ontology annotations

A protein complex that is involved in coordinating ribosome biogenesis with cell cycle progression. In human, it is composed of Pes1, Bop1, and WDR12; in Saccharomyces the proteins are known as Nop7p, Erb1 and Ytm1 respectively.

Identifier: GO:0070545
Parent terms: is a nuclear protein-containing complex; part of nucleolus; part of 90S preribosome
Aspect: cellular component
Evidence codes: ISS sequence or structural similarity

Genes annotated directly (3):
- pes1.S (pescadillo ribosomal biogenesis factor 1 S homeolog): part of, ISS
- bop1.S (BOP1 ribosomal biogenesis factor S homeolog): part of, ISS
- bop1.L (BOP1 ribosomal biogenesis factor L homeolog): part of, ISS
